protein localization to perinuclear region of cytoplasm
Danio rerio, Gene Ontology annotations

A process in which a protein is transported to, or maintained in, a location within the perinuclear region of the cytoplasm.

Identifier: GO:1905719
Synonyms: protein localisation in perinuclear region of cytoplasm; protein localisation to perinuclear region of cytoplasm; protein localization in perinuclear region of cytoplasm; protein localization to perinuclear cytoplasm
Parent terms: is a intracellular protein localization
Aspect: biological process
Evidence codes: ISS sequence or structural similarity

Genes annotated directly (1):
- fhip1b (FHF complex subunit HOOK interacting protein 1B): involved in, ISS
